intermediate stratum of r9Ve
Mus musculus, Enrichr library Allen Brain Atlas

Set type: genes expressed above or below the brain average in a brain structure
Resource: http://www.brain-map.org/

Up-regulated or higher (301):
Ing5, Slc43a1, Chrne, ZNF595, Wdr41, Or14j1, Dock7, Folr1, C17ORF97, Wfdc2, Gsc, Plac8, Mmp28, Chrna9, TAS2R41, Acadsb, Svopl, Adam32, Spz1, C14ORF39, C9ORF173, C12ORF66, Vsig10l, Iqcf5, Arhgap30,
Chrdl1, Ctsk, Ptgfr, Naaladl2, Gdpd4, Arhgap9, Pkd1l3, C11ORF84, Slc2a2, Hus1, Tmem181a, Timm17a, Cideb, Gulp1, Mat1a, Ca13, Ccdc82, Gcc2, Mr1, Cox18, Adam7, Bpifa1, Spata22, Tas1r3, Scara5,
Tbc1d16, Lpar6, Plin4, Ooep, Phox2b, Traf3ip2, Il1rl2, Rad1, Taar9, Mzt1, Calml4, Pdk4, Kcna7, Msx1, Sall3, Hoxc4, Spast, Bgn, Runx3, Igsf1, Il17d, Fmo5, Cd177, Miga1, C11ORF70,
Cbx1, Slc13a3, Rhod, Ebf3, Hoxb5, Zbtb49, Pipox, Slco1c1, Pglyrp1, Thbd, Ghrh, Marchf3, TMEM110-MUSTN1, Cblif, Gna13, Polg2, Chlsn, Nudt17, Creb3l2, Gpx5, Clec1a, Cidec, Tada2a, Gen1, Zbtb40,
Mrrf, Pax7, Gkn1, Thumpd2, C7ORF62, Usp25, Adamts5, Gdpd3, Slc22a8, Tcp11x2, Cntd1, Cpvl, Clec12a, Ttc24, Slc6a16, Fbxo24, Stat5a, Stk36, Mpz, Gsto1, Or51e1, Klhl21, C18ORF25, Rnase11, Prim1,
Ska1, Shc4, Morc4, Sdcbp2, Zan, Pbk, Or51a7, Dis3l, Adap2, Gfus, Fgfrl1, Hoxc9, Tnfsf13b, Ahnak, Bst1, Klk4, Slc16a9, Krt5, Il36b, Pax8, LOC100130301, Polm, Clec4a2, Osbpl1a, Nlrp10,
Kcnk5, Hoxa2, Tmprss4, Topors, Ptpn7, Pla2g12a, Nmu, Nt5dc1, Cyp2r1, Fam111a, F2rl2, Pnpla5, Art5, Mgp, ADH1C, Rarres1, Caps2, C1ORF100, Glud1, Pcdh9, Robo4, Il1b, Dram2, Lgals3bp, Stk4,
Cacna2d4, Acaa2, Hoxc6, Wnt16, Ankrd60, Upk3b, Btc, Uba1, Hars2, Msh4, Alms1, Emp1, Btg4, Ldaf1, Odad2, Slc24a5, Jpt2, Dab2, Pcdhb3, Cd82, AKR1C4, Nfam1, Hoxb6, Nphs2, Itgb1bp2,
Dnai2, HIST2H2BF, Nrm, Dsg1a, Tekt4, Espnl, Ino80c, Arsi, Wfdc9, Patl2, Sod3, C9ORF89, Ermap, Ing1, Agpat2, Mybl1, Tmem171, Cep70, Mbd3l1, Xkr8, Hmgcll1, Dynlt2b, Gas2, Eya4, Golt1a,
Tcaf2, Pgpep1l, Mmut, LOC81691, Or13d1, Tc2n, Mxra8, Kl, Tmem225, Tspo, Spdef, Pcdhb2, Bcl2a1a, Cfap52, Taf4b, Herc6, Tssk2, Entpd5, Lipe, Ptprcap, Ggn, Cltrn, Sumo3, Steap1, Sox14,
Chrnb1, Gstcd, C12ORF71, Zfp593, Mlf1, Ascc3, Krtdap, Trpv4, Itgbl1, Tex12, OR51T1, Tinag, Arl9, Adgre5, Fzd4, Tas2r146-ps1, Uaca, Cenpk, Olr1, Il17f, Pnliprp1, Hsd11b2, Ebf1, Acoxl, Igfbp3,
Glod5, Stra6, Grik4, Ak8, Sart1, Zfp518a, Slc40a1, Or52j3, Tmprss11a, Rilp, TRIM6-TRIM34, Krt81, Prrg3, Lyg1, Ctnna3, Svep1, Cutc, Vpreb3, Upp1, Ankfn1, En2, Dpys, Sh2d4a, Zkscan2, Fiz1,
Efemp1

Down-regulated or lower (300):
Aamp, Abhd16a, Ablim3, Actg1, Adipoq, Ahsa1, Aknad1, Anapc4, Angel2, Ap2s1, Ap3m2, Apba3, Apbb3, Arid1b, Arl2bp, Armcx2, Arpc3, Atad1, Atg13, Atp11b, Atp5pd, Atp6v0d1, Atp6v1e1, Atxn7l1, B3galnt1,
Bank1, Bbs4, Bex1, Blk, Bod1, Brms1l, Brox, Btaf1, C12ORF10, C5ORF30, C6ORF62, C7ORF43, Ca4, Camsap2, Cav3, Cbx7, Cby1, Ccdc28a, Cct5, Cd99l2, Cdc42ep2, Cdk5, Cert1, Churc1, Cnot1,
Cnot3, Cnpy4, Cntnap3, Col6a2, Commd10, Commd3, Comt, Cox7a2, Csnk1e, Ctsh, Cybb, Cyc1, Cyp46a1, Dab1, Dcaf12, Dctn3, Ddx24, Dgkg, Dhx30, Dnajc10, Dnajc15, Dnajc4, Dohh, Dusp19, Dvl1,
Dym, Dync1li1, Dynlrb1, Eef1b2, Eef1g, Egfl7, Ehhadh, Eif2s1, Eif3i, Eif3l, Eif5a, Elf1, Enox1, Enpp3, Ercc1, Ercc8, Ergic1, Erp44, Esco1, Exosc2, Exosc7, Fam110a, Fam135a, Fbxo45, Fbxw11,
Ferry3, Fga, Fgf16, Fgf3, Fis1, Fkbp1a, Fkbp3, Flad1, Flrt1, Fmo2, Frat1, Ftsj3, Fundc2, Gabra1, Gabrb2, Gamt, Gapvd1, Gnao1, Gpr50, Gps1, Gramd1a, Grip1, Grn, Guf1, Guk1,
Hbs1l, Hddc3, Herc1, Hey1, Hook1, Hsd17b10, Hsp90aa1, Ift38, Il18bp, Il4, Isca1, Ivns1abp, Kansl1, Kbtbd4, Kdm5b, Kti12, Lactb2, Lars2, Lin37, Lix1, Llgl2, Lmbr1, Lmbrd1, Lmtk3, Lrrn3,
Lrrtm4, Ltk, Lyrm4, Madd, Mansc1, Mapk8ip2, Mapk9, Marchf6, Mcfd2, Mcrip1, Mfsd6l, Mical2, Mis12, Mrpl35, Mrps16, Mrps26, Mrps27, Msl1, Mtch1, Mttp, N4bp1, Nacc1, Nck2, Ncoa3, Nectin2,
Nedd4l, Nedd8, Neil1, Nfu1, Nob1, Npepps, Nsf, Nudc, Nup88, Oaf, P4ha1, Pa2g4, Pafah1b2, Pank1, Pcbp4, Pdcd6, Peli1, Phlda1, Pip4k2b, Pkia, Pkm, Plpp2, Pnma2, Polb, Ppef2,
Ppp1r11, Pprc1, Prr12, Psmb4, Psmd3, Ptgs2, Ptprn2, Ptrh2, R3hdm2, Rab11fip3, Rab11fip4, Rab24, Rab6a, Ranbp1, Rap2a, Rbm38, Rchy1, Retreg2, Rfwd3, Rnasek, Rnf180, Ropn1l, Rpap3, Rpgr, Rpl11,
Rpl13, Rpl19, Rpl22, Rps21, Rps3, Rrp7a, Rtl6, Sbds, Sdccag8, Selenow, Senp2, Senp6, Serbp1, Setd4, Sfxn2, Sfxn3, Sim2, Slc1a2, Gda, Slc25a27, Slc38a7, Slc39a10, Slc6a7, Sntg2, Snu13,
Snx33, Sox9, Spcs1, Spred1, Spryd3, Ssr3, St18, St3gal4, St6gal2, Stk16, Strap, Stx5a, Sulf2, Syngr1, Tbc1d13, Tcta, Tef, Tgds, Thoc3, Thsd1, Tle3, Tmbim6, Tmco6, Tmeff2, Tmem183a,
Tmem38a, Tnr, Trafd1, Trit1, Trpt1, Tubg2, Tubgcp3, Tubgcp5, Txndc5, Ube2h, Ube2k, Upb1, Uqcrc1, Use1, Usp4, Utp18, Vps26a, Vti1b, Wdr5, Wwp2, Yju2, Zfp280d, Zfp410, Zmynd11, ZNF644
